# wrinkly skin syndrome

Organism: Xenopus tropicalis
Source: Alliance of Genome Resources disease annotations
Evidence codes: IEA electronic annotation

A syndrome characterized by sagging or wrinkly skin, reduced skin elasticity, delayed closure of the fontanel, typically mild developmental delay, and variable other skeletal, neurological and facial features that has material basis in homozygous or compound heterozygous mutation in the ATP6V0A2 gene on chromosome 12q24.31.

Associated genes (1):
- atp6v0a2 (ATPase H+ transporting V0 subunit a2): implicated via orthology, IEA based on ATP6V0A2 (Hsa)

Identifier: DOID:0112171
Synonyms: WSS
Parent terms: is a autosomal recessive disease; is a syndrome; is a cutis laxa
